Organism: Homo sapiens
Source: Human Protein Atlas

Genes (43):
- ACTA2 (actin alpha 2, smooth muscle): (tissue enhanced, 7564.0 nTPM)
- ACTG2 (actin gamma 2, smooth muscle): (tissue enhanced, 8032.7 nTPM)
- ACTN1 (actinin alpha 1): (tissue enhanced, 499.3 nTPM)
- ADAMTS19 (ADAM metallopeptidase with thrombospondin type 1 motif 19): (tissue enhanced, 5.5 nTPM)
- AGTR2 (angiotensin II receptor type 2): (tissue enhanced, 12.3 nTPM)
- ASPN (asporin): (tissue enhanced, 103.1 nTPM)
- ATP2B4 (ATPase plasma membrane Ca2+ transporting 4): (tissue enhanced, 164.7 nTPM)
- BNC2 (basonuclin zinc finger protein 2): (tissue enhanced, 33.1 nTPM)
- C3orf70 (chromosome 3 open reading frame 70): (tissue enhanced, 13.8 nTPM)
- CHRDL2 (chordin like 2): (tissue enhanced, 114.0 nTPM)
- CNN1 (calponin 1): (tissue enhanced, 2059.2 nTPM)
- COL1A2 (collagen type I alpha 2 chain): (tissue enhanced, 1268.5 nTPM)
- COL3A1 (collagen type III alpha 1 chain): (tissue enhanced, 1998.4 nTPM)
- COL6A3 (collagen type VI alpha 3 chain): (tissue enhanced, 391.7 nTPM)
- FRMD7 (FERM domain containing 7): (tissue enhanced, 2.1 nTPM)
- GPR161 (G protein-coupled receptor 161): (tissue enhanced, 25.7 nTPM)
- GREM1 (gremlin 1, DAN family BMP antagonist): (tissue enhanced, 63.6 nTPM)
- HEPH (hephaestin): (tissue enhanced, 51.4 nTPM)
- HOXA11 (homeobox A11): (tissue enhanced, 38.5 nTPM)
- HTR2B (5-hydroxytryptamine receptor 2B): (tissue enhanced, 15.7 nTPM)
- KCNE4 (potassium voltage-gated channel subfamily E regulatory subunit 4): (tissue enhanced, 39.9 nTPM)
- LINGO2 (leucine rich repeat and Ig domain containing 2): (tissue enhanced, 8.2 nTPM)
- LOXL2 (lysyl oxidase like 2): (tissue enhanced, 38.5 nTPM)
- MOXD1 (monooxygenase DBH like 1): (tissue enhanced, 73.5 nTPM)
- MYLK (myosin light chain kinase): (tissue enhanced, 1933.2 nTPM)
- P4HA3 (prolyl 4-hydroxylase subunit alpha 3): (tissue enhanced, 9.7 nTPM)
- PCDH20 (protocadherin 20): (tissue enhanced, 7.8 nTPM)
- PGR (progesterone receptor): (group enriched, 73.3 nTPM)
- PI15 (peptidase inhibitor 15): (tissue enhanced, 46.6 nTPM)
- PRLHR (prolactin releasing hormone receptor): (tissue enhanced, 3.2 nTPM)
- PTGER3 (prostaglandin E receptor 3): (tissue enhanced, 63.3 nTPM)
- RSPO3 (R-spondin 3): (tissue enhanced, 44.9 nTPM)
- SACK1D (scaffolding CK1 anchoring protein D): (tissue enhanced, 88.9 nTPM)
- SHISAL1 (shisa like 1): (tissue enhanced, 27.4 nTPM)
- TCF23 (transcription factor 23): (group enriched, 19.0 nTPM)
- TEX15 (testis expressed 15, meiosis and synapsis associated): (group enriched, 4.9 nTPM)
- THBS4 (thrombospondin 4): (tissue enhanced, 234.9 nTPM)
- THY1 (Thy-1 cell surface antigen): (tissue enhanced, 284.1 nTPM)
- TIPE3 (TNF alpha induced protein 8 like 3): (tissue enhanced, 79.2 nTPM)
- TNC (tenascin C): (tissue enhanced, 447.3 nTPM)
- TRPC4 (transient receptor potential cation channel subfamily C member 4): (tissue enhanced, 11.8 nTPM)
- WT1 (WT1 transcription factor): (tissue enhanced, 30.9 nTPM)
- ZCCHC12 (zinc finger CCHC-type containing 12): (group enriched, 132.4 nTPM)

Gene class: Elevated expression in smooth muscle (tissue)
